NCOR1
Homo sapiens, Enrichr library Transcription Factor PPIs

Set type: proteins that physically interact with the named protein or belong to its complex

Genes (155):
ACTN2 AR ATXN1 ATXN1L ATXN3 BACH1 BAG1 BAZ1A BAZ1B BCL6 BPTF C1D CBFA2T2 CBFA2T3 CD40 CDK2 CDKN1A CEBPB CHD1 CHUK CLK1 CNOT2 COPS2 CORO2A CREBBP
DACH1 DACH2 DDX20 DHX30 DZIP3 EMD EP300 ERBB2 ERBB4 ESR1 ESR2 ETS1 ETS2 ETV6 GPS2 GSK3B GTF2B H3C1 H4C1 HDAC1 HDAC3 HDAC4 HDAC5 HDAC7 HDAC9
HESX1 HEY2 HMGXB4 HSPA4 HTT IRF5 KDM4A KDM5B KDM5C KIF11 LIN54 MAPK14 MECP2 MYB MYBL2 MYC MYOD1 NCOA1 NCOA3 NCOR2 NELFE NFE2L2 NFKB1 NFKBIA NR1D1
NR1D2 NR1H2 NR1H4 NR1I2 NR1I3 NR2E3 NR3C1 NR6A1 NRDC PATZ1 PDCD2 PGR PHB1 PIAS1 PML POU1F1 PPARA PPARD PPARG PPP1CA PPP1CB PPP1CC PRAM1 PTMA RARA
RARG RBBP4 RBBP7 RBPJ REST RNF41 RUNX1 RUNX1T1 RXRA SAFB SAFB2 SAP30 SF3A1 SF3B3 SIAH2 SIN3A SIRT1 SKI SKIL SMARCA2 SMARCA4 SMARCB1 SMARCC1 SMARCC2 SMARCD1
SMARCE1 SNW1 SOX2 SP1 SPEN SQSTM1 SRCAP SUMO2 TAB2 TAF6 TAF9 TBL1X TBL1XR1 TCF3 THAP7 THRA THRB TP53 TRIM28 TRIM33 TXNRD2 UBC UBE2I VDR YWHAZ
ZBTB16 ZBTB33 ZBTB7A ZBTB7C ZMYND11
